hereditary coproporphyria
Mus musculus, Alliance of Genome Resources disease annotations

An autosomal dominant porphyria that is due to a deficiency of COPROPORPHYRINOGEN OXIDASE in the LIVER, the sixth enzyme in the 8-enzyme biosynthetic pathway of HEME. Clinical features include both neurological symptoms and cutaneous lesions. Patients excrete increased levels of porphyrin precursors, 5-AMINOLEVULINATE and COPROPORPHYRINS.

Identifier: DOID:13269
Synonyms: coproporphyria; coproporphyrinogen oxidase deficiency; CPO deficiency; CPOX deficiency; CPOX-related condition; CPOX-related disorders
Parent terms: is a digenic disease; is a acute porphyria; is a Hepatic Porphyrias
Evidence codes: IEA electronic annotation; TAS traceable author statement

Associated genes (1):
- Cpox (coproporphyrinogen oxidase): implicated, TAS (Cpox<nct>) PMID:23631845; TAS (Cpox<Rbc16>) PMID:28600349 | implicated via orthology, IEA based on CPOX (Hsa)
